Factor: madf-10 (MADF domain-containing protein)
Organism: Caenorhabditis elegans
Source: GTRD 18.06
Method: at least one ChIP-seq meta-cluster of the factor in the promoter, -1000 to +100 bp from the transcription start site

Bound genes (1467):
21ur-10279, 21ur-10291, 21ur-10649, 21ur-10851, 21ur-10941, 21ur-11090, 21ur-11151, 21ur-11261, 21ur-11355, 21ur-11359, 21ur-12120, 21ur-12279, 21ur-12468, 21ur-12496, 21ur-12748, 21ur-12759, 21ur-13, 21ur-13029, 21ur-13200, 21ur-13202, 21ur-13256, 21ur-13268, 21ur-13331, 21ur-13371, 21ur-13429,
21ur-13616, 21ur-13723, 21ur-13751, 21ur-138, 21ur-13979, 21ur-14023, 21ur-14051, 21ur-14129, 21ur-14312, 21ur-14318, 21ur-14806, 21ur-15409, 21ur-15522, 21ur-220, 21ur-2239, 21ur-2298, 21ur-2462, 21ur-2469, 21ur-2771, 21ur-2888, 21ur-3160, 21ur-3500, 21ur-356, 21ur-3653, 21ur-3718,
21ur-3824, 21ur-3995, 21ur-4291, 21ur-4612, 21ur-4615, 21ur-4616, 21ur-4887, 21ur-5218, 21ur-5229, 21ur-5279, 21ur-5470, 21ur-5535, 21ur-5629, 21ur-5743, 21ur-5791, 21ur-5867, 21ur-6072, 21ur-6245, 21ur-6356, 21ur-6489, 21ur-6544, 21ur-6749, 21ur-7009, 21ur-7265, 21ur-7385,
21ur-7544, 21ur-8108, 21ur-8200, 21ur-8209, 21ur-8258, 21ur-8297, 21ur-8401, 21ur-8450, 21ur-8564, 21ur-8627, 21ur-865, 21ur-8796, 21ur-8859, 21ur-8870, 21ur-9016, 21ur-9042, 21ur-9115, 21ur-9319, 21ur-9650, 21ur-9818, 21ur-9930, 21ur-9975, aakg-5, aat-3, aco-2,
adbp-2, adr-1, agt-2, AH9.7, ahsa-1, ain-1, aipl-1, ajm-1, aka-1, akap-17A, anr-20, apb-1, app-1, aqp-9, ari-1.4, arid-1, arp-11, arrd-21, asb-2, asg-2, ash-2, atad-3, atg-18, atp-1, atp-3,
atp-5, attf-2, attf-3, atx-2, B0244.t2, B0272.3, B0280.21, B0280.22, B0334.12, B0348.10, B0350.73, B0350.t1, B0361.13, B0393.10, B0393.12, B0511.17, B0523.6, B0546.4, bag-1, bath-42, bmy-1, bop-1, btbd-10, btf-1, C01C4.5,
C01G10.7, C02B4.13, C02B4.3, C02B4.8, C02B4.t1, C02B4.t2, C02D4.10, C02D4.8, C02D4.t1, C02F12.t1, C02F5.15, C03A3.8, C03A3.t1, C03B1.16, C03F11.4, C03F11.t1, C04A11.t1, C04C11.8, C04E7.7, C04E7.t1, C04G6.12, C05B10.19, C05G6.t1, C06A1.9, C06G1.t1,
C07H6.2, C08D8.3, C08D8.6, C08E8.12, C09B7.2, C09B9.80, C09B9.t1, C09E7.7, C09G1.2, C10C6.8, C10F3.15, C11E4.8, C11E4.t1, C14A11.9, C14B9.13, C14B9.t2, C14F11.14, C14F11.16, C14F11.26, C14F11.29, C14F11.31, C14F11.t1, C15C6.5, C15C6.t1, C16C10.4,
C16D9.11, C16H3.6, C16H3.7, C16H3.t1, C17C3.22, C17C3.23, C17G10.14, C17H12.2, C18A11.13, C18B12.4, C18B12.9, C18C4.17, C18D11.3, C18H7.16, C23H4.10, C23H4.11, C24G6.10, C24G6.12, C24H11.13, C24H11.2, C24H11.t1, C25A1.1, C25F6.23, C25F6.6, C25F6.t4,
C26B2.7, C26C6.12, C26D10.4, C26G2.7, C26G2.t1, C27A2.10, C27A2.t1, C27C12.1, C27C12.4, C27F2.9, C27H5.9, C27H6.5, C28A5.7, C28A5.9, C28G1.2, C28G1.8, C28G1.9, C28G1.t1, C29F7.t2, C30C11.14, C32D5.8, C33A11.2, C33B4.4, C33G3.12, C33G3.t2,
C34B7.1, C34C12.2, C34C12.8, C34G6.13, C37A2.t1, C39D10.1, C39D10.14, C39D10.17, C39D10.t1, C39D10.t2, C39F7.5, C39F7.7, C40C9.6, C40C9.8, C40C9.t1, C40H5.13, C40H5.t1, C41C4.11, C41C4.15, C41C4.9, C42D8.14, C42D8.t1, C45B11.8, C45B11.9, C45G9.11,
C45G9.2, C46C2.12, C46C2.8, C47E8.4, C48C5.t2, C49A9.10, C49F8.10, C50B6.3, C51F7.3, C51F7.4, C52G5.t1, C53B7.8, C53C7.6, C53C7.t1, C53C7.t2, C53C7.t3, C54E4.10, C55A6.1, C55A6.10, C56C10.14, C56C10.15, C56G7.4, C56G7.t1, cab-1, cacn-1,
cap-1, cap-2, cav-2, cbp-1, cbpl-1, ccch-3, cct-1, cct-7, cct-8, ccz-1, cdc-48.1, cdk-7, cdk-9, cebp-1, cec-1, cec-5, ced-5, ceh-38, cel-1, cept-2, cert-1, chaf-2, chd-7, chmp-7, chst-1,
cids-2, clpp-1, cls-2, cmtr-1, cnk-1, cnnm-2, cnt-1, coa-3, cogc-2, cogc-3, col-185, col-38, col-71, copz-1, cox-5A, cox-5B, cox-6B, cpf-2, cpr-9, cpsf-1, ctf-4, cutl-23, cyc-2.1, cye-1, cyn-10,
cyn-4, cyp-43A1, czw-1, D1009.7, D1009.t1, D1009.t2, D1046.11, D1046.6, D1046.t1, D2021.5, D2021.6, D2024.4, dad-1, daf-16, ddp-1, dhhc-4, dhs-8, din-1, DL2.1, DL2.2, dlc-1, dld-1, dnbp-1, dnj-13, dnj-14,
dnj-19, dnj-28, dnj-9, dpm-3, dpy-23, drap-1, drr-2, E01G4.3, E01H11.t1, E02H1.1, E03E2.2, E03E2.t1, E03E2.t3, E04F6.6, ears-2, eas-1, eat-17, ech-5, ecps-1, edc-4, eef-1A.1, eef-1A.2, eef-1B.1, eef-1G, eel-1,
eelo-2, efl-1, egg-5, egl-4, eif-3.B, eif-3.C, eif-3.E, ekl-4, ekl-6, elmd-1, elof-1, elp-1, emb-1, enpl-1, enu-3.1, eor-2, epc-1, epg-7, epg-9, epn-1, erfa-3, exos-8, F01D4.5, F02D10.11, F02D10.12,
F02D10.14, F02D10.t2, F02E8.4, F02E9.5, F02H6.72, F02H6.t1, F07A11.15, F07H5.5, F08G12.3, F08G2.13, F08G2.5, F08G5.18, F08G5.3, F08G5.t1, F08G5.t2, F08G5.t3, F09B9.7, F09B9.t1, F09E5.11, F09E5.18, F09E5.3, F09E5.9, F09G2.14, F09G2.2, F10D7.5,
F10E9.11, F10E9.4, F10E9.5, F10E9.7, F11A10.9, F12D9.5, F12D9.7, F12D9.t2, F12D9.t3, F12D9.t4, F12F6.11, F12F6.13, F12F6.14, F12F6.17, F13A7.14, F13D11.12, F13D11.19, F13D12.11, F13H8.2, F14B4.t1, F14B6.t1, F14B8.t1, F14F7.6, F14F7.t1, F15A8.17,
F15A8.19, F15A8.t1, F15A8.t2, F15B9.14, F15B9.t1, F15D3.t1, F16A11.13, F17A2.t1, F17C11.15, F17E5.2, F17H10.1, F17H10.8, F17H10.t1, F18C5.13, F18C5.t1, F20D12.10, F20D12.12, F21C10.10, F21C3.t1, F21D5.7, F22B7.16, F22B7.t1, F22B7.t2, F22E12.10, F22E12.9,
F25E5.1, F25H2.15, F25H9.7, F26E4.14, F26E4.16, F26F12.11, F26F12.3, F26F2.7, F26F4.14, F27C1.16, F27C1.17, F27C1.2, F27D9.9, F27E11.6, F27E11.t1, F28D1.13, F28F8.11, F28F8.12, F28F8.t3, F28F8.t4, F28H6.4, F28H6.7, F28H6.8, F28H6.9, F28H6.t1,
F28H6.t2, F28H6.t3, F29C4.12, F29C4.t1, F30H5.4, F31D4.2, F31F7.5, F31F7.6, F32A6.12, F32A6.t1, F32D8.13, F32D8.14, F32D8.5, F32E10.10, F33C8.7, F33C8.9, F33G12.t1, F35A5.10, F35A5.t1, F35D11.4, F35H8.10, F35H8.t1, F36A2.7, F36A2.9, F38E11.14,
F38G1.5, F38G1.t1, F38G1.t2, F39B2.14, F39G3.3, F40B5.2, F40F9.14, F40F9.15, F41A4.3, F41A4.t1, F41D9.6, F41D9.t4, F41H10.4, F42A10.11, F42A10.12, F42A10.t2, F42D1.t1, F43C9.5, F43C9.t1, F43E12.1, F43E12.6, F43E12.t1, F44A2.10, F44A2.t1, F44E5.14,
F44E5.4, F44E5.5, F44E7.17, F44E7.4, F46B6.15, F46G11.11, F46G11.19, F46G11.t1, F46G11.t2, F47E1.13, F47E1.t1, F47G4.9, F47G6.6, F47G6.t1, F48A11.4, F48C1.12, F48E3.t1, F52B10.13, F52C9.10, F52C9.t1, F52D10.12, F52D10.7, F52E10.7, F52E10.t5, F52H2.10,
F52H2.14, F52H2.t1, F52H2.t2, F53C3.6, F53F8.10, F53F8.t1, F54C9.12, F54C9.14, F54C9.16, F54C9.17, F54D5.18, F54D5.22, F54D5.9, F54E7.10, F54E7.11, F54F2.13, F54F7.12, F54F7.t1, F54F7.t2, F54H12.9, F55A11.1, F55A11.10, F55A11.11, F55A11.13, F55G7.6,
F55G7.t1, F55G7.t2, F56B3.11, F56C3.t1, F56C9.10, F56F3.10, F56F3.11, F56F3.t1, F56F4.10, F56F4.t1, F56F4.t2, F56G4.6, F57A10.2, F57B10.17, F57F5.7, F57F5.t1, F58A3.6, F58G1.11, F59A7.8, F59C12.10, F59C12.11, F59C12.7, F59C12.9, F59C12.t2, F59C12.t3,
F59C6.15, F59C6.18, F59C6.19, famh-136, fbxa-90, fbxb-58, fbxb-85, fbxl-2, fdx-2, fib-1, fip-1, fkb-6, frg-1, frm-10, ftt-2, fubl-2, fubl-3, fust-1, gcy-33, gcy-35, glit-1, glr-6, glrx-10, gly-9, gmeb-1,
gmps-1, gob-1, gpap-1, gsa-1, gst-27, H06A10.3, H06A10.t1, H06I04.8, H06I04.9, H08J11.11, H08J11.13, H08J11.t3, H08J11.t4, H08J11.t5, H09I01.2, H09I01.4, H36N01.1, H36N01.4, H41C03.3, hach-1, haf-3, hat-1, hcp-6, hda-6, hel-1,
hex-3, his-37, hlh-11, hmg-6, hpr-9, hrpk-1, hrpu-2, hsp-110, hsp-60, hsp-90, hsr-9, htz-1, hxk-2, icd-1, icd-2, idpp-5, ifbp-1, ifet-1, iff-2, ify-1, ile-2, imb-1, imb-3, imp-2, ins-39,
intk-1, ints-4, ipla-3, ipla-6, jtr-1, K01G5.10, K02A4.15, K02A4.4, K02A4.9, K02A4.t1, K02C4.2, K02C4.8, K03C7.11, K04A8.t2, K04A8.t3, K04G7.1, K05C4.2, K05C4.7, K06G5.6, K07A1.19, K07A1.t1, K07C10.2, K07C10.6, K07C5.13, K07C5.3,
K07D4.1, K07D4.2, K08B12.6, K08B12.7, K08B5.4, K08B5.t2, K08E7.11, K08E7.12, K08E7.t1, K08F11.7, K09A11.t1, K09C8.11, K09C8.t1, K10C3.10, K10C3.9, K10C8.5, K10C8.t1, K10D2.5, K10H10.11, K10H10.14, K11C4.6, K11C4.7, K11D2.4, K11E4.11, K11E4.7,
K11E4.9, K11E4.t1, K11E4.t2, K11E4.t3, K11E4.t5, K11E4.t6, K11H12.12, K11H12.13, K11H12.8, K11H3.11, K11H3.9, K11H3.t2, K12H4.5, kbp-4, kgb-1, kin-14, kin-29, klc-1, klf-1, klp-11, klp-13, klp-18, knl-3, kvs-3, larp-1,
latd-1, lem-2, let-630, let-70, lev-9, lgc-11, lgc-25, lgg-2, lias-1, lig-4, lin-23, lin-28, lin-35, lin-46, lin-49, lin-53, lin-54, lin-59, lin-7, lin-9, linc-27, linc-78, linc-91, LLC1.120, lmtr-3,
lntl-1, lron-10, lrpr-1, M01E10.5, M01E10.t1, M02F4.t1, M02F4.t2, M03C11.3, M03F4.6, M106.6, M117.11, M117.12, M57.t1, M7.15, maa-1, madd-3, madf-10, malt-1, mans-3, math-33, mcm-3AP, mcrs-1, mdt-19, mdt-22, mekk-3,
metl-1, mex-1, mfsd-13.1, mgrn-1, mib-1, micu-3, mif-4, mig-5, mir-2214, mir-354, mir-4929, mir-4936, mir-5549, mir-5595, mir-8186.2, mog-4, mom-1, mppb-1, mpz-3, mrck-1, mrg-1, mrpl-12, mrpl-15, mrpl-23, mrpl-28,
mrpl-40, mrpr-1, mrps-28, mrps-35, mtcu-2, mtm-3, mut-15, nas-10, nasp-2, ndk-1, ndua-8, nduc-2, nduf-2.2, nduf-9, nep-26, nfm-1, ngat-1, nhl-2, nhr-135, nhr-255, nhr-47, nhr-48, nhr-49, nhr-68, nipi-3,
nmad-1, nol-10, nosr-1, npp-14, npp-3, npp-6, npp-7, npp-8, npr-23, nra-2, nrde-2, nsf-1, nspc-17, ntl-11, ntl-2.1, num-1, nurf-1, nxt-1, otub-2, pab-2, pabp-2, pak-2, par-2, par-5, pbrm-1,
pbs-3, pck-2, pcn-1, pcrg-1, pde-12, pde-6, pdhk-2, pdi-3, pdi-6, pdtf-1, phip-1, piit-1, pinn-1, plrg-1, pms-2, pola-1, polh-1, ppcd-1, pph-4.1, ppm-2, pqbp-1.2, pqn-21, pqn-39, pqn-51, pqn-70,
pqn-87, prp-19, prp-8, puf-9, R01H5.2, R01H5.t1, R03E1.t1, R03E1.t2, R03G8.4, R04A9.t1, R04D3.t2, R04D3.t3, R04E5.9, R05F9.14, R05G6.5, R05H5.3, R06C1.4, R107.5, R10E11.10, R11.t1, R11.t2, R11.t3, R11B5.3, R11B5.t2, R12E2.13,
R12E2.18, R160.11, R186.3, R186.8, rab-1, rab-18, rab-7, rad-54.L2, rae-1, rbc-2, rbd-1, rbg-3, rbm-39, rfc-4, rgs-1, rheb-1, rib-2, rme-4, rnf-121, rnh-2, rom-4, rpa-2, rpac-19, rpb-11, rpl-11.2,
rpl-12, rpl-14, rpl-15, rpl-18A, rpl-22, rpl-23, rpl-23A.2, rpl-29, rpl-3, rpl-35, rpl-37A, rpl-41.2, rpl-5, rpl-7A, rpn-3, rpr-1, rps-12, rps-15, rps-15A, rps-19, rps-20, rps-23, rps-24, rps-26, rps-27A,
rps-28, rps-3A, rpsa-1, rsl-24D1, rsp-1, rsp-2, rsp-6, rsp-8, rte-1, rte-3, rte-4, rtw-5, rtw-6, sas-4, sas-5, sbt-1, scc-2, sco-1, scpr-1, sdc-2, sdha-1, sec-15, sec-24.1, sec-3, sec-61.B,
sec-61.G, serp-1.1, set-16, set-2, set-21, set-26, set-4, sgt-1, ska-1, ska-3, slrp-1, sls-2.1, sls-2.16, sls-2.18, sls-2.2, sls-2.4, sls-2.5, sls-2.8, sma-2, smc-3, smrd-1, sms-2, sms-3, smu-2, snr-1,
snrp-40.1, snx-13, sor-3, spas-1, spc-1, spcs-2, spcs-3, spd-5, spds-1, spe-48, spgt-1, spig-18, spk-1, spp-26, sqd-1, sqv-3, srbc-82, srd-44, sre-23, srh-16, srh-89, srpa-68, srpr-1.1, ssup-72, stn-2,
suco-1, sup-35, sup-5, sup-6, sup-7, supr-1, swp-1, sws-1, swsn-3, syf-2, syx-5, T01B4.t1, T01C1.9, T01C1.t1, T01C8.9, T02E1.9, T03F7.14, T03F7.8, T04A8.17, T04C10.7, T04C10.8, T04C10.9, T04D3.10, T04D3.t1, T04D3.t3,
T04D3.t4, T04F8.15, T04F8.t1, T06C12.16, T06D8.11, T06D8.17, T06H11.20, T06H11.t1, T07A9.12, T07F10.3, T07H6.t1, T07H6.t2, T08B2.13, T08B2.t1, T08G5.11, T08G5.18, T08G5.3, T09B4.t1, T09B4.t2, T10B5.13, T10B5.3, T10B5.4, T10B9.11, T10B9.12, T13C5.6,
T14B4.3, T15B12.t1, T18D3.t1, T19B4.8, T19B4.9, T19C3.11, T20B12.12, T20D4.13, T20F10.2, T21B10.3, T21B4.18, T21B4.19, T21B4.t1, T22A3.11, T22A3.t1, T22F7.t1, T23F11.10, T23F6.3, T24B8.12, T24B8.21, T24B8.22, T24B8.3, T24B8.7, T25B6.10, T25B6.t2,
T25C12.6, T26A5.10, T26A8.6, T26C11.t1, T27A3.12, T27A3.9, T27A8.8, T28B11.1, T28B11.14, T28B11.17, T28B11.18, T28B4.14, T28B4.t1, T28B8.1, T28C12.t1, T28D6.10, T28D6.13, T28D6.15, T28F2.1, T28F2.t1, T28F4.1, taf-12, tag-124, tag-266, tag-267,
tag-340, tag-65, tag-72, tasp-1, tba-2, tbb-1, tbc-14, tbg-1, tent-5, thoc-5, thoc-7, thum-1, tim-1, tmem-107, tmem-132, tomm-20, top-2, tos-1, tpan-1, trap-2, trap-3, tre-1, tsr-2, ttc-7, ttr-45,
tub-2, twk-10, twk-5, tyr-3, ubc-3, ubc-6, ubc-9, ubq-2, ubql-1, ucr-2.1, ucr-2.2, uggt-1, ugtp-1, unc-14, unc-23, unc-37, unc-40, unc-85, uncp-18, usp-4, vdac-1, VF15C11L.1, VF15C11L.2, vha-1, vha-12,
vha-13, vha-15, vha-3, vha-8, vig-1, vpr-1, vps-25, vps-32.1, vps-37, vps-51, vps-60, vps-72, W01C9.6, W01G7.4, W02G9.9, W02G9.t1, W02H3.t1, W02H5.11, W02H5.17, W02H5.2, W03C9.5, W03C9.9, W03F8.4, W03G11.t1, W03H9.2,
W04C9.2, W04C9.4, W04C9.6, W04D2.14, W04D2.7, W05B2.8, W06B11.7, W06B11.9, W06G6.18, W06G6.20, W06G6.t2, W06H8.12, W06H8.16, W06H8.17, W06H8.5, W06H8.6, W08E12.7, W08G11.6, W09C5.12, W10G11.t1, W10G11.t2, wapl-1, wbp-4, wdr-23, wip-1,
wrt-3, wshc-2, wts-1, wve-1, wwp-1, xbp-1, Y104H12A.t1, Y105C5A.1268, Y105C5A.1272, Y105C5B.t2, Y105C5B.t3, Y106G6H.16, Y110A2AL.t2, Y111B2A.12, Y111B2A.34, Y116F11A.8, Y116F11A.9, Y116F11A.t1, Y15E3A.13, Y15E3A.8, Y17G9B.5, Y18D10A.3, Y18D10A.4, Y18H1A.t1, Y22D7AL.10,
Y22D7AL.17, Y22D7AL.4, Y22D7AL.6, Y22D7AL.t3, Y22D7AL.t4, Y24D9A.10, Y24D9A.9, Y25C1A.8, Y25C1A.t1, Y25C1A.t2, Y37A1B.334, Y37A1B.t1, Y37B11A.5, Y37E11C.3, Y38F2AL.10, Y38F2AL.12, Y38F2AL.8, Y38F2AR.14, Y38F2AR.16, Y39A1A.21, Y39A1A.22, Y39A1A.29, Y39A1A.t1, Y39B6A.43, Y39B6A.5,
Y39B6A.70, Y39B6A.t9, Y39E4B.6, Y39G10AR.24, Y39G10AR.26, Y40C5A.16, Y40C5A.17, Y41D4A.4, Y41D4A.6, Y41D4B.4, Y43D4A.t2, Y43F8B.2, Y43F8C.22, Y46G5A.18, Y47D3A.1, Y48A6C.4, Y48B6A.21, Y48G1C.8, Y49F6B.2, Y49F6B.8, Y4C6B.3, Y4C6B.98, Y4C6B.t1, Y51H4A.939, Y51H4A.t4,
Y51H7BR.9, Y51H7BR.t1, Y53F4B.47, Y53F4B.48, Y54G11A.17, Y54G11A.2, Y54G2A.45, Y54G2A.68, Y54G2A.69, Y54G2A.70, Y54G2A.t2, Y54G2A.t3, Y55F3AR.2, Y55F3BR.17, Y55F3BR.9, Y57A10A.38, Y57G11B.4, Y57G11B.t1, Y59A8B.24, Y59E1B.5, Y59E1B.t2, Y62F5A.12, Y65B4BR.10, Y67A10A.14, Y67D8C.16,
Y69A2AR.41, Y69A2AR.t2, Y71D11A.7, Y71F9AM.7, Y71G12B.30, Y71H2AM.20, Y73B6BL.283, Y73B6BL.29, Y73B6BL.t1, Y73F8A.1173, Y73F8A.26, Y74C9A.6, Y75B12B.11, Y75B12B.12, Y75B8A.23, Y75B8A.31, Y75B8A.49, Y77E11A.7, Y7A9D.62, Y7A9D.63, Y7A9D.65, Y7A9D.t2, Y82E9BR.30, Y82E9BR.t1, Y95B8A.6,
Y9C9A.111, ZC412.12, ZC412.5, ZC412.t1, ZC449.10, ZC449.t1, ZC455.14, ZC455.t1, ZC506.1, zfp-1, zfp-3, zfr-1, zipt-9, ZK1067.10, ZK1067.t1, ZK1290.22, ZK1290.5, ZK1321.4, ZK20.8, ZK20.9, ZK265.10, ZK484.10, ZK484.9, ZK507.t1, ZK622.1,
ZK622.6, ZK622.8, ZK678.11, ZK678.t1, ZK783.8, ZK783.t1, ZK792.10, ZK816.3, ZK816.8, ZK816.9, ZK899.10, ZK899.9, ZK899.t1, ZK970.11, ZK994.7, ZK994.t2, ztf-7
